# PD232874

Organism: Homo sapiens
Source: Probes & Drugs

Targets (5):
- HPGD (15-hydroxyprostaglandin dehydrogenase): biochemical pActivity 4.45
- NPC1 (NPC intracellular cholesterol transporter 1): biochemical pActivity 5.4
- PKM (pyruvate kinase M1/2): biochemical pActivity 6.05
- RAB9A (RAB9A, member RAS oncogene family): biochemical pActivity 5.4
- SMN1 (survival of motor neuron 1, telomeric): biochemical pActivity 4.95
